# RNA polymerase II transcription regulatory region sequence-specific DNA binding

Organism: Drosophila melanogaster
Source: Gene Ontology annotations
Aspect: molecular function
Further genes annotated only to more specific terms: 314
Evidence codes: IBA biological aspect of ancestor; IDA direct assay; IEA electronic annotation; IMP mutant phenotype; IPI physical interaction; ISS sequence or structural similarity; NAS non-traceable author statement

Binding to a specific sequence of DNA that is part of a regulatory region that controls the transcription of a gene or cistron by RNA polymerase II.

Genes annotated directly (73):
- amos (absent MD neurons and olfactory sensilla): contributes to, IPI with da PMID:10707972
- aop (anterior open): enables, IDA PMID:11357138
- ap (apterous): enables, IDA PMID:9806924; IBA
- apt (apontic): enables, IDA PMID:19282966; IDA PMID:28963499
- ase (asense): contributes to, IDA PMID:8565819; IPI with da PMID:8565819
- br (broad): enables, IDA PMID:12464428; IDA PMID:27893816; IDA PMID:8954742
- brk (brinker): enables, IDA PMID:11080162; IDA PMID:11306550; IDA PMID:15128656; IDA PMID:19282966; 1 more
- cad (caudal): enables, IDA PMID:12466526; IBA
- CG10543 (uncharacterized protein): enables, ISS; IBA
- CG12605 (uncharacterized protein): enables, ISS; IEA
- CG3281 (uncharacterized protein): enables, ISS; IBA
- CG4496 (uncharacterized protein): enables, ISS; IBA
- ci (cubitus interruptus): enables, IDA PMID:15128656; IDA PMID:20403347; IDA PMID:9122207; IEA
- cic (capicua): enables, IDA PMID:28278156; IBA
- Clamp (Chromatin-linked adaptor for MSL proteins): enables, IDA PMID:27414415; IDA PMID:28838946
- Clk (Clock): contributes to, IPI with cyc PMID:10409723
- cyc (cycle): contributes to, IPI with Clk PMID:10409723
- da (daughterless): contributes to, IPI with amos PMID:10707972; IPI with ey PMID:24886829; IPI with ase PMID:8565819; IPI with l(1)sc PMID:8565819; 1 more
- Dfd (Deformed): enables, IDA PMID:19282966; IDA PMID:20634319
- Dif (Dorsal-related immunity factor): enables, IDA PMID:17785540; IDA PMID:7479760; IDA PMID:8242747; IEA
- disco (disconnected): enables, IDA PMID:19282966
- dl (dorsal): enables, IDA PMID:1988156; IDA PMID:7479760; IDA PMID:9774673; IDA PMID:9806924; 1 more
- dmrt11E (doublesex-Mab related 11E): enables, ISS PMID:10898790
- dmrt93B (doublesex-Mab related 93B): enables, ISS PMID:10898790
- dmrt99B (doublesex-Mab related 99B): enables, ISS PMID:10898790
- Doc1 (Dorsocross1): enables, IDA PMID:19282966
- Dp (DP transcription factor): contributes to, IBA
- dsx (doublesex): enables, IDA PMID:10898790
- E2f1 (E2F transcription factor 1): enables, IDA PMID:22451490; IMP PMID:29420631
- E2f2 (E2F transcription factor 2): enables, IDA PMID:22451490; IMP PMID:29420631
- EcR (Ecdysone receptor): enables, IDA PMID:24336022
- ems (empty spiracles): enables, IDA PMID:19282966
- en (engrailed): enables, IDA PMID:19282966
- esg (escargot): enables, IDA PMID:28428611; IEA
- ey (eyeless): enables, IMP PMID:19406113; IDA PMID:24886829
- eyg (eyegone): enables, IDA PMID:15973436
- fkh (fork head): enables, IDA PMID:16914497; IDA PMID:7882975
- foxo (forkhead box, sub-group O): enables, IDA PMID:12893776; IDA PMID:19651894; IDA PMID:20888228; IDA PMID:24244197
- gcm (glial cells missing): enables, IDA PMID:19282966; IDA PMID:28051179
- gsb (gooseberry): enables, IDA PMID:7906390; IEA
- gsb-n (gooseberry-neuro): enables, IDA PMID:7906390; IEA
- gt (giant): enables, IDA PMID:1576969
- hb (hunchback): enables, IBA; IEA
- Hr3 (Hormone receptor 3): enables, IDA PMID:9165123
- Hr38 (Hormone receptor-like in 38): enables, IDA PMID:7479849
- Hr78 (Hormone-receptor-like in 78): enables, IDA PMID:7479849
- Hr96 (Hormone receptor-like in 96): enables, IDA PMID:7479849
- klu (klumpfuss): enables, IDA PMID:29251595
- l(1)sc (lethal of scute): contributes to, IPI with da PMID:8565819
- Mad (Mothers against dpp): enables, IDA PMID:11306550; IDA PMID:12705870; IDA PMID:15128656; IDA PMID:20010841
- Med (Medea): enables, IDA PMID:20010841
- mid (midline): enables, IDA PMID:22814213
- opa (odd paired): enables, IDA PMID:28369060; IEA
- Pph13 (PvuII-PstI homology 13): enables, IDA PMID:12900454; IDA PMID:20667913; IBA
- prd (paired): enables, IDA PMID:7906390; IEA
- Pur-alpha (Purine-rich binding protein-alpha): enables, IEA; IBA
- Rbf (Retinoblastoma-family protein): enables, IDA PMID:22451490; IMP PMID:29420631; IBA
- Rel (Relish): enables, IDA PMID:17785540; IDA PMID:19497884; IDA (has input mir-317) PMID:36155909; IDA PMID:37358278; 1 more
- repo (reversed polarity): enables, IDA PMID:7768175; IBA
- rn (rotund): enables, IDA PMID:26497147
- ro (rough): enables, IDA PMID:7833288
- sc (scute): contributes to, IPI with da PMID:8565819 | enables, IDA PMID:28428611; IBA
- Scr (Sex combs reduced): enables, IDA PMID:20634319
- slbo (slow border cells): enables, IDA PMID:7671793
- slp1 (sloppy paired 1): enables, IDA PMID:19282966
- sna (snail): enables, IDA PMID:10490660; IEA
- Su(H) (Suppressor of Hairless): enables, IDA PMID:10903170; IDA PMID:16763555; IMP (has input dpn) PMID:21262215; IDA PMID:23232763; 4 more
- toy (twin of eyeless): enables, IMP PMID:19406113
- tup (tailup): enables, IDA PMID:16259974; IDA PMID:28296185
- vvl (ventral veins lacking): enables, IDA PMID:9012536
- wor (worniu): enables, IBA; IEA
- zfh1 (Zn finger homeodomain 1): enables, IDA PMID:10490660
- zfh2 (Zn finger homeodomain 2): enables, IDA PMID:1426635

Genes annotated directly: enables, IBA (76):
- ac (achaete)
- Aef1 (Adult enhancer factor 1)
- al (aristaless)
- Awh (Arrowhead)
- az2 (az2)
- B-H1 (BarH1)
- B-H2 (BarH2)
- bbx (bobby sox)
- Boh1 (Buddy of Hmr 1)
- bowl (brother of odd with entrails limited)
- cas (castor)
- Cdc5 (Cell division cycle 5)
- CG1024 (uncharacterized protein)
- CG10654 (uncharacterized protein)
- CG11294 (uncharacterized protein)
- CG11398 (uncharacterized protein)
- CG12299 (uncharacterized protein)
- CG12942 (uncharacterized protein)
- CG15011 (uncharacterized protein)
- CG1529 (uncharacterized protein)
- CG15478 (uncharacterized protein)
- CG15710 (uncharacterized protein)
- CG17803 (uncharacterized protein)
- CG2120 (uncharacterized protein)
- CG2712 (uncharacterized protein)
- CG3032 (uncharacterized protein)
- CG30431 (uncharacterized protein)
- CG31612 (uncharacterized protein)
- CG32532 (uncharacterized protein)
- CG33557 (uncharacterized protein)
- CG4328 (uncharacterized protein)
- CG6791 (uncharacterized protein)
- CG7512 (uncharacterized protein)
- CG7987 (uncharacterized protein)
- CG9609 (uncharacterized protein)
- CG9876 (uncharacterized protein)
- crc (cryptocephal)
- ct (cut)
- dati (datilografo)
- Dr (Drop)
- Drgx (Dorsal root ganglia homeobox)
- dysf (dysfusion)
- Fer1 (48 related 1)
- Fer2 (48 related 2)
- Fer3 (48 related 3)
- Gsc (Goosecoid)
- Hand (hand)
- hbn (homeobrain)
- HLH54F (HLH54F)
- Hmx (H6-like-homeobox)
- indra (indra)
- ko (knockout)
- Lim1 (LIM homeobox 1)
- Lim3 (Lim3)
- Lmx1a (LIM homeobox transcription factor 1 alpha)
- Neu2 (Neuroectoderm-expressed 2)
- odd (odd skipped)
- Opbp (Optix-binding protein)
- PHDP (Putative homeodomain protein)
- Plzf (Promyelocytic leukemia zinc finger)
- Rbf2 (Retinoblastoma-family protein 2)
- REPTOR (Repressed by TOR)
- Rx (Retinal Homeobox)
- sens-2 (senseless-2)
- sim (single-minded)
- sima (similar)
- sob (sister of odd and bowl)
- Sry-beta (Serendipity beta)
- Sry-delta (Serendipity delta)
- stc (shuttle craft)
- TfAP-2 (Transcription factor AP-2)
- trh (trachealess)
- twi (twist)
- unpg (unplugged)
- Xbp1 (X box binding protein-1)
- zf30C (zinc finger protein 30C)

Genes annotated directly: enables, ISS (6):
- CG11247 (uncharacterized protein)
- CG14655 (uncharacterized protein)
- CG3847 (uncharacterized protein)
- CG5245 (uncharacterized protein)
- Phs (Phaser)
- salr (spalt-related)

Genes annotated directly: enables, IEA (8):
- Kah (Kahuli)
- lmd (lame duck)
- Mef2 (Myocyte enhancer factor 2)
- NFAT (NFAT nuclear factor)
- oc (ocelliless)
- scrt (scratch)
- Stat92E (Signal-transducer and activator of transcription protein at 92E)
- sug (sugarbabe)

Complexes and other annotated entities (2):
- General transcription factor TFIIF complex: enables, IDA PMID:7596813
- DNA-directed RNA polymerase II complex: enables, NAS PMID:33274328

Identifier: GO:0000977
Parent terms: is a transcription cis-regulatory region binding
Child terms with annotated genes: RNA polymerase II cis-regulatory region sequence-specific DNA binding (385); RNA polymerase II core promoter sequence-specific DNA binding (5)
